Disease: long QT syndrome 1
Species: Rattus norvegicus
Database: Rat Genome Database disease ontology annotations
Description: A long QT syndrome that has material basis in dominant inheritance of mutation in the KCNQ1 gene on chromosome 11p15.5-p15.4.
Identifier: DOID:0110644
Synonyms: long QT syndrome, LQT1 subtype; long QT syndrome type 1; LQT1; LQT1 subtype; ventricular fibrillation with prolonged QT interval
Parent terms: is a autosomal dominant disease; is a digenic disease; is a long QT syndrome
Evidence codes: ISO sequence orthology; ISS sequence or structural similarity

Genes annotated directly (16):
- Akap9 (A-kinase anchoring protein 9): ISO from ClinVar PMID:25741868
- Ank2 (ankyrin 2): ISO from ClinVar PMID:23861362
- Braf (B-Raf proto-oncogene, serine/threonine kinase): ISO from ClinVar PMID:25741868
- Cacna1c (calcium voltage-gated channel subunit alpha1 C): ISO from ClinVar PMID:15863612
- Calm2 (calmodulin 2): ISO from ClinVar PMID:11569915; ISO from ClinVar PMID:17576681; ISO from ClinVar PMID:23388215
- Calm3 (calmodulin 3): ISO from ClinVar PMID:11569915; ISO from ClinVar PMID:17576681
- Cav3 (caveolin 3): ISO from ClinVar PMID:25741868
- Kcne1 (potassium voltage-gated channel subfamily E regulatory subunit 1): ISO from ClinVar PMID:10400998; ISO from ClinVar PMID:15051636
- Kcnh2 (potassium voltage-gated channel subfamily H member 2): ISO from ClinVar PMID:10086971
- Kcnj2 (potassium inwardly-rectifying channel, subfamily J, member 2): ISO from ClinVar PMID:11371347
- Kcnq1 (potassium voltage-gated channel subfamily Q member 1): ISO from ClinVar PMID:10024302; ISO from ClinVar PMID:31729605; ISS from MouseDO | susceptibility, ISO from OMIM
- Ptpn11 (protein tyrosine phosphatase, non-receptor type 11): ISO from ClinVar PMID:14644997
- Scn5a (sodium voltage-gated channel alpha subunit 5): ISO from ClinVar PMID:10200053; ISO from ClinVar PMID:26916278
- Slc2a2 (solute carrier family 2 member 2): ISO from ClinVar PMID:11810292
- Snrpe (small nuclear ribonucleoprotein polypeptide E): ISO from ClinVar PMID:25741868
- Snta1 (syntrophin, alpha 1): ISO from ClinVar PMID:22584458
